Organism: Rattus norvegicus
Source: Rat Genome Database disease ontology annotations
Evidence codes: IDA direct assay; IEP expression pattern; IMP mutant phenotype; ISO sequence orthology

Genes annotated directly (88):
- Acadvl (acyl-CoA dehydrogenase, very long chain): ISO from CTD PMID:18258771
- Aco1 (aconitase 1): IEP PMID:26319559
- Actb (actin, beta): ISO from CTD PMID:19579223
- Adk (adenosine kinase): ISO from CTD PMID:19579223
- Ahcy (adenosylhomocysteinase): ISO from CTD PMID:19579223
- Aldh1l1 (aldehyde dehydrogenase 1 family, member L1): ISO from CTD PMID:19579223
- Aldob (aldolase, fructose-bisphosphate B): ISO from CTD PMID:19579223
- Apoa1 (apolipoprotein A1): ISO from CTD PMID:18258771
- Asl (argininosuccinate lyase): IEP PMID:20567615
- Ass1 (argininosuccinate synthase 1): IEP PMID:20567615
- Atf4 (activating transcription factor 4): ISO from CTD PMID:14604972
- Atp5f1a (ATP synthase F1 subunit alpha): IEP PMID:22401655
- Atp5f1b (ATP synthase F1 subunit beta): ISO from CTD PMID:19579223
- Bdnf (brain-derived neurotrophic factor): ISO from CTD PMID:16553631
- C1qtnf7 (C1q and TNF related 7): ISO PMID:40504501
- Ca9 (carbonic anhydrase 9): ISO from CTD PMID:16954440
- Casp3 (caspase 3): IEP PMID:18466900
- Casr (calcium-sensing receptor): IMP PMID:22098336
- Ccl2 (C-C motif chemokine ligand 2): IEP PMID:20813992
- Cpa2 (carboxypeptidase A2): ISO from CTD PMID:19579223
- Cpt1a (carnitine palmitoyltransferase 1A): treatment, IEP PMID:33310031
- Crp (C-reactive protein): ISO PMID:21199168
- Cs (citrate synthase): ISO from CTD PMID:19579223
- Dgkz (diacylglycerol kinase zeta): IEP PMID:24893663
- Egr1 (early growth response 1): ISO from CTD PMID:12468449
- Elp1 (elongator acetyltransferase complex subunit 1): ISO PMID:22798194
- Esd (esterase D): ISO from CTD PMID:19579223
- Fundc1 (FUN14 domain containing 1): ISO PMID:22267086 | severity, ISO PMID:27995894
- Gapdh (glyceraldehyde-3-phosphate dehydrogenase): ISO from CTD PMID:19579223
- Gnas (GNAS complex locus): ISO from CTD PMID:20862257
- Gpx3 (glutathione peroxidase 3): IEP PMID:24842778
- Grin1 (glutamate ionotropic receptor NMDA type subunit 1): IEP PMID:21319220; IEP PMID:30928461
- Grin2a (glutamate ionotropic receptor NMDA type subunit 2A): IEP PMID:21319220; IEP PMID:30928461
- Grin2b (glutamate ionotropic receptor NMDA type subunit 2B): IEP PMID:21319220; IEP PMID:30928461 | treatment, IEP PMID:24718106
- Grin2c (glutamate ionotropic receptor NMDA type subunit 2C): IEP PMID:21319220
- Grin2d (glutamate ionotropic receptor NMDA type subunit 2D): IEP PMID:21319220
- Grin3a (glutamate ionotropic receptor NMDA type subunit 3A): IEP PMID:21319220; IEP PMID:30928461
- Hp (haptoglobin): IEP PMID:3094379
- Hsf1 (heat shock transcription factor 1): IEP PMID:22156356
- Hspa1b (heat shock protein family A (Hsp70) member 1B): ISO from CTD PMID:18258771
- Hspd1 (heat shock protein family D (Hsp60) member 1): IEP PMID:17439344
- Htr2a (5-hydroxytryptamine receptor 2A): IEP PMID:16362404
- Il4r (interleukin 4 receptor): ISO PMID:19380795
- Ireb2 (iron responsive element binding protein 2): IEP PMID:26319559
- Itpr1 (inositol 1,4,5-trisphosphate receptor, type 1): IEP PMID:28072885
- Jak1 (Janus kinase 1): IEP PMID:14703438
- Jak3 (Janus kinase 3): IEP PMID:14703438
- Kcnab1 (potassium voltage-gated channel subfamily A regulatory beta subunit 1): ISO PMID:15890701
- Kdm3a (lysine demethylase 3A): IEP PMID:18538129
- Mb (myoglobin): IDA PMID:12530625
- Mme (membrane metallo-endopeptidase): IEP PMID:11557598 | treatment, ISO PMID:11557598
- Mpo (myeloperoxidase): ISO from CTD PMID:8552434
- mt-Co1 (cytochrome c oxidase I, mitochondrial): treatment, IEP PMID:33310031
- mt-Co2 (cytochrome c oxidase II, mitochondrial): treatment, IEP PMID:33310031
- mt-Nd1 (NADH dehydrogenase 1, mitochondrial): treatment, IEP PMID:33310031
- mt-Nd2 (NADH dehydrogenase 2, mitochondrial): treatment, IEP PMID:33310031
- Nap1l1 (nucleosome assembly protein 1-like 1): IEP PMID:24893663
- Nap1l4 (nucleosome assembly protein 1-like 4): IEP PMID:24893663
- Nme1 (NME/NM23 nucleoside diphosphate kinase 1): ISO from CTD PMID:19579223
- Nos1 (nitric oxide synthase 1): ISO from CTD PMID:10956627
- Nos3 (nitric oxide synthase 3): ISO from CTD PMID:10956627
- Nppa (natriuretic peptide A): ISO from CTD PMID:11311734
- Nppc (natriuretic peptide C): IEP PMID:16677483
- Nrf1 (nuclear respiratory factor 1): treatment, IEP PMID:33310031
- Oxtr (oxytocin receptor): IMP PMID:18655887
- Pck2 (phosphoenolpyruvate carboxykinase 2 (mitochondrial)): ISO from CTD PMID:18258771
- Pdyn (prodynorphin): ISO from CTD PMID:11311734
- Pgf (placental growth factor): IEP PMID:17240241
- Plat (plasminogen activator, tissue type): ISO from CTD PMID:25331496
- Pomc (proopiomelanocortin): ISO from CTD PMID:11311734
- Ppara (peroxisome proliferator activated receptor alpha): treatment, IEP PMID:33310031
- Ppargc1a (PPARG coactivator 1 alpha): treatment, IEP PMID:33310031
- Ptgir (prostaglandin I2 receptor): ISO PMID:40504501
- Ptgs2 (prostaglandin-endoperoxide synthase 2): ISO PMID:19710084
- Rad51 (RAD51 recombinase): IEP PMID:21266355
- Rps14 (ribosomal protein S14): ISO from CTD PMID:18258771
- Rps2 (ribosomal protein S2): ISO from CTD PMID:18258771
- Sardh (sarcosine dehydrogenase): ISO from CTD PMID:19579223
- Serpinf1 (serpin family F member 1): IEP PMID:18331686
- Slc6a4 (solute carrier family 6 member 4): IEP PMID:11259539
- Sod1 (superoxide dismutase 1): treatment, IDA PMID:21453737
- Sod2 (superoxide dismutase 2): ISO from CTD PMID:18258771
- Sod3 (superoxide dismutase 3): ISO PMID:15375030
- Stat5b (signal transducer and activator of transcription 5B): IEP PMID:16730240
- Tfam (transcription factor A, mitochondrial): treatment, IEP PMID:33310031
- Tfpi (tissue factor pathway inhibitor): ISO from CTD PMID:23727623
- Tkt (transketolase): ISO from CTD PMID:19579223
- Trpa1 (transient receptor potential cation channel, subfamily A, member 1): treatment, ISO PMID:24245768

Further genes annotated to more specific terms (5):
Crh, Mmp13, Mmp1, Crhr1, Crhr2

Disease: Hypoxia
Sub-optimal OXYGEN levels in the ambient air of living organisms.
Identifier: DOID:9002669
Synonyms: Oxygen Deficiencies; Oxygen Deficiency
Parent terms: is a Respiratory Signs and Symptoms
Child terms with annotated genes: Fetal Hypoxia (7)
